# Taenia tecta, ventral part, layer 1

Organism: Mus musculus (genes given as human orthologs)
Source: Harmonizome dataset Allen Brain Atlas Adult Mouse Brain Tissue Gene Expression Profiles
Set type: tissue
Association: gene-tissue associations by differential expression of gene across tissues
Measurement: gene expression by in situ hybridization

High expression (1041):
NFKB1 GPR65 ACTL6A METTL5 SLFNL1 EFNA4 FTH1 GFER LAMA4 IRAG2 PRG3 SNAPC2 CS CYCS TMEM181 EMP1 ZBTB26 TIPE1 SH3TC1 GKN1 OR1I1 MXD1 CDH16 CLEC7A KCTD19
RSL24D1 DPP4 ALDH3A1 SULT2B1 ATAD2 CCL5 SLC60A1 COX15 CCDC73 ZNHIT2 SLC25A21 FIRRM FAM3C RAB39B MARVELD1 NMT2 STRA13 C1D ATP10B PGLYRP3 PCMTD1 RAPGEF6 ARL13A TNFAIP2 ACOT4
ASB7 RAD51C UBE2K ATXN1 TCF15 SPATA19 LDLRAD3 SAP18 MS4A2 CTTNBP2NL STOM POLA1 ALG14 LYZL4 TMPRSS11F SIM1 OTX1 GUF1 TSPAN7 KLHL29 RTN1 ZBED5 OR1B1 GABRR1 IL5
TENM4 SIGIRR FUCA2 KCTD20 PPP1R12A MFAP3 NXPE4 ACOT1 WNT5B TBC1D14 FANCD2 SLC13A2 CLRN1 SLC13A5 HOXA7 SSB CDK17 LUC7L2 CCDC27 BTAF1 SVBP OR4K1 FZD10 RNASE1 ORC5
STEEP1 BRK1 DYRK1A CNGB3 ARMC8 PRPH2 TBC1D8B AQP11 SPATA22 ATPAF2 HAS1 RALA HAS2 FAM216A OR1Q1 KBTBD12 PKP4 NR0B2 PTK6 REC114 PIN4 LRRC63 APH1A EPOR CAPG
GTF2H1 THAP7 PIK3C2A ZIC5 WDR37 NLRP3 SNX4 C5orf63 CHST9 C16orf95 MMACHC GALNT4 UXS1 OR1L6 QTGAL MPDZ EYA2 SLC22A14 PSMA8 ISM1 SLTM SMNDC1 TATDN3 NPHS2 MKRN2OS
TSPAN31 AHSG TMEM221 RALGPS1 MTMR6 NAB1 NRROS UBQLN4 ARL14 FABP4 GSTCD EIF5B ANKRD1 NRTN LRRC8D PTGS2 ADD2 FAM234B CGRRF1 PRRC2B FBLN2 FBXL19 PSTPIP1 OR10A2 FBXO34
SH3GLB2 ANKRD34A MS4A7 MED22 SUSD5 PRORP NAB2 AFM MS4A3 NLRP9 DOCK3 TANGO2 ENDOU ZNF14 SIRPB1 ABCC6 PUS10 SHC2 C6orf62 LRRC30 PTPN20 CRMP1 PCK1 MED9 FAM174C
NDST4 ERICH3 SIX6 FER1L5 WBP1 FITM1 FGFBP1 FUBP3 SNTA1 GSTM1 RANBP17 BAIAP2L2 BTBD16 PI4K2B LYZL1 NEMP2 PTX4 GNB3 LARGE2 TMEFF1 IL5RA OSBPL8 FMO2 KNG1 MMP21
LY9 C3orf18 GDF15 NUP93 TFCP2 NEUROG2 CCT6B UGT2A1 VCPKMT PXMP4 MCM2 SHC4 UBE2G2 NTNG2 ARPC2 ZNF43 PFKL SLC30A10 SALL1 TAS2R31 FBXO48 OCEL1 TEAD4 UBR3 TRIML1
PNPLA5 C19orf53 TRAF1 HNRNPR SETDB2 MAP2K2 TBK1 GKN2 SZRD1 FABP6 CD4 PGAM1 MAP3K10 RAB12 CD22 TMCO6 ZFYVE26 HES1 KIF26A POLB MAS1 HSCB TMEM9B GRB2 CD19
FGF8 PRNP EXT2 DNAL4 OR10W1 PTPRG PRR15L LYPD4 RAB44 GPRC5A RTN4 AP1M2 PPARA LYPD3 DMTF1 EPPIN KAT2A CLEC1A GJB4 CAP1 RIOX2 C1orf35 TOR1A PLEKHA2 CCNJ
TRA2A PLAC1 HCN3 KANSL1L ZNF182 RARB ZNF729 KANK3 MMP7 PCDHA2 CEP295 USF3 TAS2R10 FTSJ3 NAGLU DERL3 TMC1 SLC25A14 UQCRC2 SLITRK4 KCNK18 SMG5 IL36R GSTK1 VAV1
GDPD3 ERC2 AMPD1 C1orf162 GNL1 ANGPTL4 PDCD4 TBX2 CXCL2 RASAL2 TAFA2 RNF183 FBXL14 SLC9B1 ZFR LLGL2 AZIN1 IL17B SLC6A13 CDHR1 ADGRB1 GAREM1 GNPDA2 MARCHF6 INHBA
TCEA3 SIGLEC1 MAP3K14 MEI4 CPNE3 KDM4D NUMBL RABIF PDSS2 NOXRED1 BMP8A MPLKIP TSHR VPREB3 RABGAP1 LIPT1 TNR KAZN AQR ARPC3 CNIH2 UBL5 ATP6V1E1 PRRT4 H3C15
SHANK2 TTLL1 CD79A FGL2 EVC A3GALT2 RCVRN PELI1 KRT15 GPR35 RB1CC1 CXCL10 ATP5PD EFHC2 MACROH2A2 AVIL CEBPE TMEM161B REG1A EMG1 SQOR OIP5 IKZF3 PCGF6 GNG4
UBA7 HOXB4 ACYP1 TRIM40 PISD ARHGEF28 CDK2 DLX4 TIAM1 ENTPD8 PAPSS1 ZDHHC11 CFAP300 FILIP1 DYRK1B PCDHA13 CEP95 WNT8A SIPA1L1 RHAG SSUH2 KTI12 RAPSN PABPC4L C16orf96
NECAB3 SLC13A1 PTPRH LANCL2 IL1RAPL1 TUSC2 SPCS1 C5orf46 B3GAT1 IL18 YBX1 SCAP RAB7A CXXC1 MB RFX3 FANCB MATN2 AMBP R3HDM1 DPP3 STRA8 EHMT1 TMEM61 RASA2
DLGAP2 POLR2D ARID3B LYG2 IPO13 DNAJC10 GULP1 ARSJ GUCY1A1 MED10 SECTM1 CA7 WDR25 KIRREL2 CLEC10A C20orf141 BTNL2 IL34 ACTR1A CRYZ CRTAC1 SLC6A6 IL17RE UNC13B CDH9
CHST1 ZFP2 LRIT1 TBPL1 PDE6C CXCR2 QSOX2 FNDC3B NR0B1 BSDC1 APOF ATR HADH ITGB3BP C1QTNF3 PTX3 TPP2 FTMT DPPA4 KIAA0040 BRWD3 DNAJB9 STEAP3 ODF4 HDGFL2
ABR DAB1 STARD5 SBNO1 ABI1 RHOF CACNA2D4 AGBL3 ATP6V0A2 LRRC66 UBL4A CHST4 XPNPEP1 OR13J1 LRRC40 SEC63 ITGAV RPL7L1 CNOT6L C11orf91 ZSCAN12 MTAP PKDREJ FAM13C PWP1
OCIAD2 CSN3 CCDC187 TRIM9 DPYS XPC SCGB1A1 HOOK1 IFNGR2 TICAM1 ABHD15 ANKRD28 CCNYL1 SYCN ALDH1L2 MYO1G EIF4G3 IL1R2 TOX3 C9orf85 GBP2 SLC5A11 ZNF638 DPF1 AQP8
OCSTAMP PDE4A AQP7 UBE2D3 CLCA1 FAM81A FAR1 ZNF775 WNT2 USB1 SLC5A12 MYOZ1 SOX17 SLC2A12 PPP1R3B RBM7 CXCR3 ROM1 DNAJB11 ZC2HC1A UGT2B17 RPRD1A TFF1 CCNA1 FILIP1L
MRPL32 GRIA3 TRERF1 EPN2 TMPRSS3 HOMER2 ZSCAN20 GRAMD2A HSD3B1 CLEC1B NQO1 GABPA NANOG CINP PCDHB5 STEAP1 HNF4G NPC1L1 OR10S1 ZNF365 MRPS23 MRC1 SETDB1 LGR6 PRND
C12orf56 FJX1 ELMO2 XKR4 CHIA GPX8 KLF11 LAMC3 CHAF1B RER1 SNX7 ETF1 SRD5A1 CYP26A1 LOC152586 DDR2 PPP2CA SERPINA12 TMEM106B LRRC2 PPIC CLDN19 PPP1R21 CABIN1 P2RY10
C11orf24 DUSP2 ESYT3 DDN TMEM114 SERPINB2 ZFP90 EMC2 TMEM217 ABHD2 CHD1L VSIG2 SLC45A2 TFPI2 C9orf43 USP21 TESC UQCC2 TAFA4 CDC42SE1 OR7C1 EXOC3L4 MRPL41 PIERCE1 AFG2A
DCTN3 CNTROB DNASE2 ZNF778 NHP2 MAFF PHF13 EVX1 SIT1 TRAT1 RCBTB2 BLTP3B PCSK2 BOLA1 GALC DAPP1 PANX3 PON3 ZNF471 SERPINA5 FKBP5 HSPA2 FHL2 C4orf17 HCAR2
TADA1 CGREF1 CPSF1 IMP3 VPS33A RGS9BP COG3 ZKSCAN5 C17orf58 PIN1 CA1 LYRM2 TMEM184B INHBC NFXL1 RMDN3 BCL2L10 NECTIN1 VPS36 FAM162B LCN10 DRD1 ZIC3 ACTG1 CPNE5
PICK1 CYP2F1 NR1H4 STARD8 B4GALT3 LSP1 RRAGD TNFAIP3 POLR1D C1QTNF4 KPNA7 PPIL1 KEL PRICKLE2 GNG7 COL5A2 RASL10A BCL2A1 MBTPS2 LBR ATP23 BET1 IPO5 ACAP2 TMEM132D
CD247 CASR SH3PXD2B PRKCG ENPP1 BMP2K ZNF436 STX7 RBP4 ADAMTS6 TRAPPC2 SPRYD4 ATP4B IGSF21 FIGLA IVNS1ABP KRAS GCNT1 LTO1 DMXL2 FCER1G ALPK1 TBC1D10C PDE4DIP GNAI1
DPY19L4 SPMIP9 NFATC2IP ASIC3 MEFV RAMP1 SORL1 MALSU1 TBX4 YTHDF2 KLF13 PABPC1L HSD3B7 SLC38A5 PLEKHM3 RTL3 ITGB1BP2 SEMA3G VIT CACNA2D1 APOBEC4 LRRN4 ARPC1A RUBCNL PALM3
VPS37C LAS1L GPAT2 KLRB1 CA8 SMCO2 CTLA4 TOMM6 HSPA1L FCHO2 SRSF6 TRMT11 PRDM4 SNX20 EIF6 BMPER DOCK8 CHAC2 SAV1 RAC1 ZHX1 TDRD1 DUSP22 DNAL1 ZNF655
TRANK1 HDDC2 SCGB3A1 GUCY1A2 SLC25A22 DUSP14 KCNG2 CLU MAPK1 ORAI1 ITLN1 SLC10A7 SLC38A11 SYT13 SLC12A1 SLC9A9 SH2D6 TRAPPC3L ZDHHC13 ANKRD11 MAPK10 PPP1R2 SERP1 HAUS1 LARP1
ZNF416 S100PBP PRPSAP1 RBPMS CHCHD1 SRSF9 TOMM40 RNF151 RNPS1 IGSF1 NIPA2 OPTC HYAL3 NUP58 NPFF SETBP1 SLC35D4 PPM1E EIF4EBP1 RNF40 ASB15 CASTOR1 OR2T6 TMOD4 RTCB
PRKAG2 FASTKD5 HTR2A PLEKHG5 NEGR1 IRF1 IGDCC3 LPAR5 LSR LRRTM4 S100A5 VPS26A DHFR GGT6 KDM8 NVL ART1 DNAH7 HTR3B ALKBH8 CBY1 NCKAP1L TRPS1 PROZ PSME4
RTL6 TMEM40 JAML VSTM2B COA8 ZBTB24 MATCAP1 C20orf173 NFATC1 MTHFR LDLRAD4 CHD3 MAGI2 BICC1 CETN3 HSH2D SULT1C3 FBLIM1 IRF4 GEN1 CENPE TAP2 FCHO1 SRR TDRD5
NAV1 HARS2 NATD1 BTBD3 ST8SIA5 TFAP2E MARCHF1 THOP1 PTPN1 RNF169 E4F1 NRP2 DYNLT2B MRPL50 SLC22A2 BCR PFDN1 NDC80 CIZ1 PELI2 TENT5D NANP EOMES WNT5A ABCG2
SLC2A8 RHOH TNIK RBM20 CPN1 CCNH HAND1 LYPD5 ALKBH1 ADAMTS7 EFCAB5 NAPEPLD NFYB MCM4 WDR33 PNP EIF2S1 DDIT3 TMEM69 SYDE2 CIMAP1A ARF5 COPZ1 LOC730159 TLL2
MCPH1 CHAD SLC25A35 RAB22A SFPQ XRCC2 PITPNM2 NUFIP1 PRSS45P SLC22A3 FOXR2 NFIB EXOC6 GSE1 OR8D4 LONRF3 NELL2 TCL1A TSN TNN ZNF469 DYNLL1 CPNE6 KLHL2 RETN
UQCRC1 CCNE1 LYPLAL1 EMC3 D2HGDH MED13L DXO ERLIN1 PIGN TSLIG3B MTARC1 CPSF2 C5orf34 SLC38A7 ARHGAP32 CD207 ABCA12 FCN1 NCOR1 USP37 NAPA XK LZTR1 RAD54B AK5
C19orf38 WDPCP GAL3ST2 MRTFB TERF1 PGGHG CDKN2A PI15 OSTN STON1 SOWAHB PAH AMN1 IGSF8 SLC4A10 B3GALT2 CCT5 C2CD4C MTMR12 FAM229B SPATA25 EBP PDIK1L STOX1 ZPR1
ZC2HC1B PLCD3 CDO1 VPS18 YPEL1 TERB1 CHN1 CSNK2A1 ZNF786 CIMAP1C SOCS3 GALNS FERMT1 OR6B1 SYTL4 SNAP25

Low expression (554):
PRIMPOL, NUMA1, ITPRID1, ELOVL2, TNS3, ITPR2, FAM149A, TMED1, SLC11A1, BDH2, TRMT10B, WDR89, ANKS1A, NSL1, COP1, CYTL1, POGLUT1, GLB1, RPGRIP1L, ZHX3, PDCD2, SLAIN1, TERF2IP, DCPS, TRIOBP,
AGTR2, STYK1, INPP5D, FZD7, OPTN, R3HDML, KCNG4, CDH22, CCDC82, WTAP, SLC7A10, LTBP3, ALKBH2, AEN, ACKR3, POLI, DPPA5, TRAPPC4, UNCX, MRM1, PHLDB2, PNPLA7, IL12B, KREMEN2, LIPT2,
CDKN1B, CDNF, CLASP1, IFITM5, RIGI, RIMKLB, SIAE, TATDN2, RDM1, RORA, THAP12, ELOVL1, CFAP52, MINAR2, GALR2, TRIM72, WDR59, PRAM1, SP1, TAB1, TIMP4, PAXBP1, MRPL22, UBAP1, GSS,
HGD, EMB, CLDN14, WDFY2, LEPR, TRIM29, ATE1, ARAP3, PARD6A, PEPD, SNX27, SFXN4, OTX2, AIFM2, GUCA2A, HSPA12B, KLHDC10, CLIC6, CRIPT, PSMF1, ABTB2, PARD3B, UNC119B, MVB12B, IL10RA,
SLC30A5, SPA17, SCEL, ECI2, OFD1, PTPMT1, AHRR, FAM107B, RGCC, NREP, POLR3K, TGM5, MYLK3, SPG7, FNBP4, PTTG1, SFXN5, CHCHD7, SH2D3C, KIF6, SH2B2, NINJ1, RGS16, EML3, ZNF326,
MED12, KCNJ12, CREBRF, RBMS3, TMC3, UBXN7, EXOC1, PLEKHA8, NUDT17, CLEC6A, PDILT, SORD, NADK2, CDH20, SLC16A1, KATNIP, ANKIB1, FAM228B, PLCD1, DIPK1A, TSSK3, RNASEH2C, USP40, LGALS4, ESRRB,
TSC1, ATIC, GSAP, EHMT2, RAB8A, METTL24, TMEM11, ACACA, NAP1L4, CCL20, CD55, IDO1, DGCR2, GAREM2, PALLD, KCTD18, TANGO6, EPHA1, PMEL, SLC35G2, P2RX4, SEPTIN9, CEP55, DENND1B, TMEM43,
EPPK1, PAX4, NUDT13, NQO2, NUDT5, FGFR3, TAF1C, TPMT, LKAAEAR1, RAB9B, NAIF1, PGM3, NAA50, CHST3, IL20RA, RPL27, SLC10A6, JAG1, BCAM, FDXACB1, MTSS2, PNMA5, GSTO1, ATG2A, ZCCHC2,
SRP19, UGDH, HK2, PHF1, ANKK1, TMEM177, PHKG1, NEK4, SMG6, DRG2, ANKRD16, ST6GALNAC3, RNF212, MGAT2, EAF1, TEN1, APAF1, RCBTB1, CLDND1, MAP7D2, PANK4, CISD3, PROX2, MME, POLA2,
CENPL, WDR44, PTCHD3, ZCCHC7, ARSK, USP5, C2CD4A, COLGALT2, RGS10, DAP3, NFIC, MRGPRF, COPRS, FLT4, RNF207, MED20, ALS2CL, STARD6, ACTG2, C1orf52, MRPS10, LXN, UBFD1, NDUFB7, TMEM263,
NRN1L, CLCN6, UNC13C, DAP, ABCC2, MPC1, ACOX2, ATP13A5, CUEDC2, PIM3, ANGPTL6, TRPM8, VAV2, SPATS2L, SFTPD, RXFP2, CCL28, PTGES3, ARPC5L, LOXL2, TECTA, EGFLAM, POLR1C, EPM2A, AMIGO3,
MEX3A, AP1S2, RAD1, MSX2, TRIM59, RALGDS, BCL2L14, DMRTA1, TIMM8B, CRAMP1, XKR6, MAP1B, TIPARP, SLC24A5, COLGALT1, FES, LSAMP, EIF2AK4, WWTR1, AKAP12, CXCR6, APBA1, CRX, CFDP1, CYP8B1,
TMEM120A, FGGY, MAP3K6, UTP14C, NHEJ1, SRGAP2, TCAP, GTPBP8, GSX2, GARRE1, TCP11L1, SACM1L, LRRC75B, CCDC13, GEMIN7, TRIM17, ZNF18, TYW5, ETFRF1, DTX3L, RPS4Y1, DIS3, FNTB, TBC1D31, PRSS36,
BST1, B3GALNT2, PIWIL4, EID1, CABLES1, CRYBB1, ACTL7A, ERAL1, MTERF1, RHOJ, SALL2, NEDD9, FMC1, DUSP11, DNAJC12, PLCXD2, STC2, GHR, ACLY, FLII, CELSR1, LUZP2, SELE, PALM2AKAP2, GPLD1,
B3GAT3, EBNA1BP2, HPD, PGPEP1L, FAM167B, INTS3, TAOK2, CSTB, GANC, FAM78A, CBLN1, NSG1, PGCKA1, RBPJL, SUSD1, STUB1, IRX3, DHRS3, LNPK, TBL1X, TKFC, SIX5, ZNHIT6, CCNA2, PHLDB1,
CEACAM1, RAD54L2, THOC2, MET, SSTR5, TRPV6, PYCR2, MAEA, DIXDC1, STK25, KCNJ14, ENPP6, PKLR, PMS1, SPATC1, CCDC70, GJD2, KDELR2, CWF19L2, PLXNA1, CCDC85A, FKBP10, UTP11, GTF3C6, SNCG,
DDX51, CHRAC1, HEATR5B, FOXJ1, KIF3A, RUSF1, DDX25, RPS6KA5, XKR7, NDUFS1, NAT2, FZD9, RGL2, DOC2A, ST6GALNAC1, RDX, PDCL, FOXA2, CENPT, ZMAT2, DUSP12, TRIM16, SQLE, PMS2, SAXO6,
URB2, SOCS4, NAF1, C2CD3, NCS1, CECR2, ARHGEF40, PPARD, MID1IP1, PEMT, BIRC7, OGDH, CAMSAP3, PAPOLB, RGS17, CDCP2, MAB21L1, PELP1, SLC1A6, OCLN, TNNI1, TBC1D1, SCIN, FASTKD1, EMC7,
FNBP1, RND2, RNASE6, ECHS1, GOLIM4, EPHB2, TRIM56, ALG2, PIDD1, TTI2, ZNF260, CYP2J2, TRMT112, PHB1, CREBL2, TMEM62, LYPD6B, HOATZ, PHC3, FAM124B, SPAG9, PHOX2B, USP10, PCDHB3, DCAKD,
ADAMTS10, EEF1E1, PFKFB1, TNKS, RHOBTB1, HIPK4, PDCD11, ACER2, PIGZ, MICAL3, NSMCE2, NARS1, PC, PLCB4, GHRL, CD209, GNAT3, GGCT, F2R, OARD1, PDIA4, PCDHB8, OGG1, FCRL1, ANK1,
KLRD1, CLCN5, ANKRD55, ZNF773, KCNJ8, ATP2A3, DNPEP, CPA2, FADS3, PEX2, PRR5L, MYO6, SEC31A, CAPN2, PTH1R, XIAP, GSDME, GSKIP, NUDT12, POU3F2, TCAIM, GALK2, EIF2S3, EDA2R, NEUROG3,
PIK3R3, MYADML2, NSMCE3, VCAM1, HDHD3, ABCG8, GTF2IRD1, GLP2R, ITIH3, MCM5, ARL5C, MYBL2, TSC22D4, DRD3, RIMKLA, MTERF2, C19orf81, KIZ, HMGCLL1, SPATA4, SVIL, ORC2, CAVIN1, PPP2R2D, KHNYN,
TNFRSF14, ARID1A, FARSB, C1QTNF12
